# RECQL5

Organism: Homo sapiens
Source: Harmonizome dataset Pathway Commons Protein-Protein Interactions
Set type: interacting protein
Association: protein-protein associations from low-throughput or high-throughput protein-protein interaction data
Measurement: association by data aggregation

RecQ protein-like 5. The protein encoded by this gene is a helicase that is important for genome stability. The encoded protein also prevents aberrant homologous recombination by displacing RAD51 from ssDNA. Three transcript variants encoding different isoforms have been found for this gene. [provided by RefSeq, Jul 2011] (NCBI Entrez Gene Database, 9400)

Genes (121):
- TARDBP (TAR DNA binding protein)
- MED25 (mediator complex subunit 25)
- CUX1 (cut like homeobox 1)
- STAMBP (STAM binding protein)
- POLR2J (RNA polymerase II subunit J)
- POLR2C (RNA polymerase II subunit C)
- NELFA (negative elongation factor complex member A)
- MED7 (mediator complex subunit 7)
- CREB1 (cAMP responsive element binding protein 1)
- MED28 (mediator complex subunit 28)
- CCAR1 (cell division cycle and apoptosis regulator 1)
- ITGB3BP (integrin subunit beta 3 binding protein)
- MRE11 (MRE11 double strand break repair nuclease)
- CCNC (cyclin C)
- TOP3B (DNA topoisomerase III beta)
- POLR2F (RNA polymerase II, I and III subunit F)
- DDX50 (DExD-box helicase 50)
- MED16 (mediator complex subunit 16)
- MED19 (mediator complex subunit 19)
- MED9 (mediator complex subunit 9)
- GPN3 (GPN-loop GTPase 3)
- ALDH7A1 (aldehyde dehydrogenase 7 family member A1)
- EIF4A1 (eukaryotic translation initiation factor 4A1)
- POLR2G (RNA polymerase II subunit G)
- MDC1 (mediator of DNA damage checkpoint 1)
- MTSS1 (MTSS I-BAR domain containing 1)
- MAPK8IP1 (mitogen-activated protein kinase 8 interacting protein 1)
- DCD (dermcidin)
- POLR2D (RNA polymerase II subunit D)
- P4HB (prolyl 4-hydroxylase subunit beta)
- MED11 (mediator complex subunit 11)
- ELL2 (elongation factor for RNA polymerase II 2)
- INTS10 (integrator complex subunit 10)
- INTS6 (integrator complex subunit 6)
- MED13L (mediator complex subunit 13L)
- MED8 (mediator complex subunit 8)
- POLR2H (RNA polymerase II, I and III subunit H)
- MED10 (mediator complex subunit 10)
- MED1 (mediator complex subunit 1)
- MED13 (mediator complex subunit 13)
- MED22 (mediator complex subunit 22)
- EEF1A1 (eukaryotic translation elongation factor 1 alpha 1)
- RPAP2 (RNA polymerase II associated protein 2)
- ERCC3 (ERCC excision repair 3, TFIIH core complex helicase subunit)
- EEF1G (eukaryotic translation elongation factor 1 gamma)
- KANSL3 (KAT8 regulatory NSL complex subunit 3)
- KPNA4 (karyopherin subunit alpha 4)
- MED30 (mediator complex subunit 30)
- MED15 (mediator complex subunit 15)
- BRCA1 (BRCA1 DNA repair associated)
- DHX29 (DExH-box helicase 29)
- NELFB (negative elongation factor complex member B)
- MYC (MYC proto-oncogene, bHLH transcription factor)
- GTF2H1 (general transcription factor IIH subunit 1)
- NUCLEOLIN (nucleolin multifunctional protein)
- INTS2 (integrator complex subunit 2)
- AFF4 (ALF transcription elongation factor 4)
- MED29 (mediator complex subunit 29)
- PRKDC (protein kinase, DNA-activated, catalytic subunit)
- MED12 (mediator complex subunit 12)
- TMLHE (trimethyllysine hydroxylase, epsilon)
- INTS1 (integrator complex subunit 1)
- CDK8 (cyclin dependent kinase 8)
- RAD51 (RAD51 recombinase)
- NPM1 (nucleophosmin 1)
- MED23 (mediator complex subunit 23)
- POLR2K (RNA polymerase II, I and III subunit K)
- SUPT5H (SPT5 homolog, DSIF elongation factor subunit)
- MED26 (mediator complex subunit 26)
- NONO (non-POU domain containing octamer binding)
- MED24 (mediator complex subunit 24)
- GTF2B (general transcription factor IIB)
- MED31 (mediator complex subunit 31)
- PLK1 (polo like kinase 1)
- MED14 (mediator complex subunit 14)
- SMN2 (survival of motor neuron 2, centromeric)
- POLR2I (RNA polymerase II subunit I)
- HDAC6 (histone deacetylase 6)
- UBR5 (ubiquitin protein ligase E3 component n-recognin 5)
- TCEA1 (transcription elongation factor A1)
- MED21 (mediator complex subunit 21)
- CDK19 (cyclin dependent kinase 19)
- HSPA1L (heat shock protein family A (Hsp70) member 1 like)
- TIMP1 (TIMP metallopeptidase inhibitor 1)
- PTBP1 (polypyrimidine tract binding protein 1)
- PRMT5 (protein arginine methyltransferase 5)
- MAX (MYC associated transcriptional regulator X)
- DHX15 (DEAH-box helicase 15)
- HNF4A (hepatocyte nuclear factor 4 alpha)
- DDX42 (DEAD-box helicase 42)
- BNIPL (BCL2 interacting protein like)
- MED17 (mediator complex subunit 17)
- DDX3X (DEAD-box helicase 3 X-linked)
- TMPO (thymopoietin)
- RECQL4 (RecQ like helicase 4)
- UBC (ubiquitin C)
- POLR2E (RNA polymerase II, I and III subunit E)
- GTF2F2 (general transcription factor IIF subunit 2)
- MED20 (mediator complex subunit 20)
- MED27 (mediator complex subunit 27)
- SUPT6H (SPT6 homolog, histone chaperone and transcription elongation factor)
- RAD50 (RAD50 double strand break repair protein)
- PCNA (proliferating cell nuclear antigen)
- TOP3A (DNA topoisomerase III alpha)
- POLR2B (RNA polymerase II subunit B)
- MCM7 (minichromosome maintenance complex component 7)
- CUL5 (cullin 5)
- TTN (titin)
- UBB (ubiquitin B)
- MED4 (mediator complex subunit 4)
- NELFCD (negative elongation factor complex member C/D)
- HNRNPM (heterogeneous nuclear ribonucleoprotein M)
- POLR2L (RNA polymerase II, I and III subunit L)
- RBM39 (RNA binding motif protein 39)
- POLR2A (RNA polymerase II subunit A)
- INTS12 (integrator complex subunit 12)
- MED6 (mediator complex subunit 6)
- P3H1 (prolyl 3-hydroxylase 1)
- MED18 (mediator complex subunit 18)
- NBN (nibrin)
- NELFE (negative elongation factor complex member E)

Link: http://www.ncbi.nlm.nih.gov/gene/9400
